Organism: Homo sapiens
Source: Enrichr library GO Biological Process 2026
Set type: genes annotated to a Gene Ontology biological process
Resource: http://www.geneontology.org/

Genes (33):
MMP2 ITGA5 FN1 COL4A2 ITGAV HMGA2 MMP15 LAMB3 CTR9 NODAL COL11A1 LAMA3 RTF1 COL6A1 COL8A1 LAMB1 COL7A1 MMP14 LEO1 ITGA7 MIXL1 ITGB5 CDC73 INHBA ITGB2
COL12A1 PAF1 VTN MMP9 BRD3 SETD2 ITGA4 MMP8

Gene set: Endodermal Cell Differentiation (GO:0035987)
